# combined pituitary hormone deficiency

Organism: Homo sapiens
Source: DISEASES (Jensen lab), knowledge channel; confidence from 1 to 5

A hypopituitarism characterized by deficiency in growth hormone and at least one other pituitary hormone.

Genes annotated directly: confidence 5, MedlinePlus (27):
- POU1F1 (POU class 1 homeobox 1)
- PROKR2 (prokineticin receptor 2)
- ARNT2 (aryl hydrocarbon receptor nuclear translocator 2)
- RAX (retina and anterior neural fold homeobox)
- FGFR1 (fibroblast growth factor receptor 1)
- PAX6 (paired box 6)
- SOX2 (SRY-box transcription factor 2)
- FOXA2 (forkhead box A2)
- TGIF1 (TGFB induced factor homeobox 1)
- TBC1D32 (TBC1 domain family member 32)
- HESX1 (HESX homeobox 1)
- PROP1 (PROP paired-like homeobox 1)
- LHX3 (LIM homeobox 3)
- BMP4 (bone morphogenetic protein 4)
- LHX4 (LIM homeobox 4)
- CHD7 (chromodomain helicase DNA binding protein 7)
- FGF8 (fibroblast growth factor 8)
- OTX2 (orthodenticle homeobox 2)
- ZSWIM6 (zinc finger SWIM-type containing 6)
- SOX3 (SRY-box transcription factor 3)
- RNPC3 (RNA binding region (RNP1, RRM) containing 3)
- GLI2 (GLI family zinc finger 2)
- PNPLA6 (patatin like domain 6, lysophospholipase)
- GLI3 (GLI family zinc finger 3)
- IGSF1 (immunoglobulin superfamily member 1)
- ROBO1 (roundabout guidance receptor 1)
- TCF7L1 (transcription factor 7 like 1)

Identifier: DOID:9410
Synonyms: panhypopituitarism; Simmond's disease; Simmonds' disease
Parent terms: is a hypopituitarism
